Centruroides tecomanus: curated Gene Ontology annotations
Source: UniProt-GOA
Evidence codes: EXP inferred from experiment; IDA direct assay

extracellular region (cellular component, GO:0005576)
- C0HJW2 (Potassium channel toxin alpha-KTx 10.4): located in, EXP PMID:26921461
- P0DUH8 (Beta-toxin Ct6): located in, IDA PMID:23840487; located in, IDA PMID:2849217
- C0HM71 (Beta-toxin Ct71): located in, EXP PMID:37980772
- P0DRB0 (Ct-IT1): located in, EXP PMID:34973996
- C0HJW1 (Potassium channel toxin alpha-KTx 2.15): located in, EXP PMID:26921461
- C0HJW3 (Potassium channel gamma toxin gamma-KTx 1.9): located in, EXP PMID:26921461
- P0DUI4 (Toxin Ct28): located in, IDA PMID:23840487; located in, IDA PMID:2849217
- C0HJW6 (Potassium channel toxin alpha-KTx 2.16): located in, EXP PMID:26921461
- P18927 (Neurotoxin II.22.5): located in, EXP PMID:3201484
- P0DUI3 (Beta-toxin Ct25): located in, IDA PMID:23840487; located in, IDA PMID:2849217
- P0DUH9 (Beta-toxin Ct7): located in, IDA PMID:23840487; located in, IDA PMID:2849217
- P0DUI2 (Beta-toxin Ct17): located in, IDA PMID:23840487; located in, IDA PMID:2849217
- P0DUI1 (Beta-toxin Ct16): located in, IDA PMID:23840487; located in, IDA PMID:2849217
- C0HJW5 (Potassium channel toxin alpha-KTx 2.17): located in, EXP PMID:26921461
- P0DUI0 (Beta-toxin Ct13): located in, IDA PMID:23840487; located in, IDA PMID:2849217
- P0DRB1 (Ct-IT2): located in, EXP PMID:34973996
- P18926 (Beta-toxin Ct1a): located in, EXP PMID:2849217; located in, IDA PMID:23840487
- C0HJW4 (Peptide II.10.10): located in, EXP PMID:26921461
